# BACK

Organism: Homo sapiens
Source: Enrichr library Pfam InterPro Domains
Set type: genes whose proteins contain a domain or belong to a family
Resource: ftp://ftp.ebi.ac.uk/pub/databases/interpro/

Genes (54):
KLHL35, KLHL2, KLHL18, KBTBD6, KBTBD2, BTBD17, KBTBD4, KLHL24, IVNS1ABP, KLHL42, KLHL30, KLHL12, KLHL17, KLHL1, BTBD2, KLHL38, KLHL9, KLHL36, KLHL22, LGALS3BP, KLHL6, CCIN, KLHL3, BTBD7, KLHL15,
KLHL21, ENC1, KLHL4, KLHL40, KLHL31, KLHL23, KLHL8, KBTBD12, KLHL32, IPR011705, KLHL41, BTBD1, KBTBD7, KLHL13, KLHL34, KLHL28, KLHL10, KLHL26, KLHL20, KLHL25, KLHL14, KEAP1, BTBD9, GAN, KLHL7,
KLHL27, KLHL11, KLHL5, KBTBD8
